positive regulation of type II interferon production
Macaca mulatta, Gene Ontology annotations

Any process that activates or increases the frequency, rate, or extent of interferon-gamma production. Interferon-gamma is also known as type II interferon.

Identifier: GO:0032729
Synonyms: positive regulation of interferon-gamma production; up regulation of interferon-gamma production; up-regulation of interferon-gamma production; upregulation of interferon-gamma production
Parent terms: is a positive regulation of cytokine production; is a regulation of type II interferon production
Regulates: positively regulates type II interferon production
Aspect: biological process
Evidence codes: IBA biological aspect of ancestor; IEA electronic annotation; ISS sequence or structural similarity

Genes annotated directly (4):
- HSPD1 (heat shock protein family D (Hsp60) member 1): involved in, IBA
- LILRB1 (leukocyte immunoglobulin like receptor B1): involved in, ISS
- IL18R1 (interleukin 18 receptor 1): involved in, IBA; IEA
- LOC693438 (heat shock 60kDa protein 1 (chaperonin)-like): involved in, IBA

Genes annotated directly: involved in, IEA (38):
- CLEC7A (C-type lectin domain containing 7A)
- A0A1D5QGH4
- TLR4 (toll like receptor 4)
- TLR7 (toll like receptor 7)
- CD2 (CD2 molecule)
- IL12B (interleukin 12B)
- CD244 (CD244 molecule)
- FZD5 (frizzled class receptor 5)
- CEBPG (CCAAT enhancer binding protein gamma)
- CCR2 (C-C motif chemokine receptor 2)
- IL23A (interleukin 23 subunit alpha)
- IL23R (interleukin 23 receptor)
- CYRIB (CYFIP related Rac1 interactor B)
- CD160 (CD160 molecule)
- HAVCR2 (hepatitis A virus cellular receptor 2)
- IL12RB2 (interleukin 12 receptor subunit beta 2)
- LOC697527 (butyrophilin subfamily 2 member A1-like)
- SLAMF6 (SLAM family member 6)
- TLR8 (toll like receptor 8)
- WNT5A (Wnt family member 5A)
- PDE4B (phosphodiesterase 4B)
- IL12A (interleukin 12A)
- PDE4D (phosphodiesterase 4D)
- PYCARD (PYD and CARD domain containing)
- ISG15 (ISG15 ubiquitin like modifier)
- CRTAM (cytotoxic and regulatory T cell molecule)
- IFNL1 (interferon lambda 1)
- TLR9 (toll like receptor 9)
- ISL1 (ISL LIM homeobox 1)
- CD14 (CD14 molecule)
- IL27 (interleukin 27)
- HMHB1 (histocompatibility minor HB-1)
- IL1R1 (interleukin 1 receptor type 1)
- ZP3 (zona pellucida glycoprotein 3)
- ZFPM1 (zinc finger protein, FOG family member 1)
- TNFSF4 (TNF superfamily member 4)
- IL18 (interleukin 18)
- IL12RB1 (interleukin 12 receptor subunit beta 1)

Genes annotated directly: involved in, IEA; ISS (4):
- F2RL1 (F2R like trypsin receptor 1)
- FADD (Fas associated via death domain)
- IL1B (interleukin 1 beta)
- TLR3 (toll like receptor 3)
